cell differentiation in spinal cord
Bos taurus, Gene Ontology annotations

The process in which relatively unspecialized cells acquire specialized structural and/or functional features that characterize the cells of the spinal cord. Differentiation includes the processes involved in commitment of a cell to a specific fate.

Identifier: GO:0021515
Parent terms: is a cell differentiation; part of spinal cord development
Child terms with annotated genes: ventral spinal cord interneuron differentiation (1); spinal cord motor neuron differentiation (4); spinal cord association neuron differentiation (1); commissural neuron differentiation in spinal cord (1)
Aspect: biological process
Evidence codes: IBA biological aspect of ancestor; IEA electronic annotation

Genes annotated directly (1):
- DBX1 (developing brain homeobox 1): involved in, IBA; IEA

Further genes annotated to more specific terms (7):
- A0A3Q1M683
- ASCL1 (achaete-scute family bHLH transcription factor 1)
- DRAXIN (dorsal inhibitory axon guidance protein)
- LHX5 (LIM homeobox 5)
- LMO4 (LIM domain only 4)
- MNX1 (motor neuron and pancreas homeobox 1)
- TBX20 (T-box transcription factor 20)
